isolated growth hormone deficiency
Homo sapiens, DISEASES (Jensen lab), knowledge channel; confidence from 1 to 5

A hypopituitarism characterized by abnormally low levels, absence or impaired function of growth hormone in the absence of abnormalities in other pituitary hormones.

Identifier: DOID:0060870
Synonyms: congenital IGHD; congenital isolated GH deficiency; congenital isolated growth hormone deficiency; familial isolated growth hormone deficiency; Growth Hormone Deficiency Dwarfism; Hypophysial Dwarf
Parent terms: is a Dwarfism; is a Endocrine Bone Diseases; is a hypopituitarism

Genes annotated directly (3):
- BTK (Bruton tyrosine kinase): confidence 5, MedlinePlus
- GH1 (growth hormone 1): confidence 5, MedlinePlus
- GHRHR (growth hormone releasing hormone receptor): confidence 5, MedlinePlus
